# Medullary Sponge Kidney

Organism: Homo sapiens
Source: Rat Genome Database disease ontology annotations
Evidence codes: ISO sequence orthology

A non-hereditary KIDNEY disorder characterized by the abnormally dilated (ECTASIA) medullary and inner papillary portions of the collecting ducts. These collecting ducts usually contain CYSTS or DIVERTICULA filled with jelly-like material or small calculi (KIDNEY STONES) leading to infections or obstruction. It should be distinguished from congenital or hereditary POLYCYSTIC KIDNEY DISEASES.

Genes annotated directly (1):
- PKHD1 (PKHD1 ciliary IPT domain containing fibrocystin/polyductin): ISO PMID:30600684

Identifier: DOID:9002851
Synonyms: Cacchi Ricci Disease; Cacchi Ricci Syndrome; Medullary Sponge Kidneys; Precalyceal Canalicular Ectasia; Precalyceal Canalicular Ectasias; Sponge Kidney
Parent terms: is a cystic kidney disease
